Organism: Homo sapiens
Source: Enrichr library DisGeNET
Set type: genes associated with a disease
Resource: https://www.disgenet.org

Genes (11):
CALM2 CALM1 BRAP IMPA1 CALM3 AMPD3 APRT GCK PYGM PFKM HIF1A

Gene set: Glycogen Storage Disease Type VII
